Organism: Drosophila melanogaster
Source: FlyEnrichr library GO Biological Process GeneRIF Predicted zscore
Set type: genes predicted for the term from their co-expression with genes already linked to it

Genes (92):
ds, Sxl, numb, 18w, grn, ihog, ft, Cap-H2, N, vari, en, hbs, ec, fz2, Psi, sdk, Nrx-IV, Dad, wg, ab, salm, PlexB, stan, Egfr, jing,
sd, Acn, B-H1, CtBP, Toll-7, Cirl, Fas3, Eph, Inx3, emc, Ephrin, Cad99C, fz, DCP2, grh, fra, hh, rump, Dll, dlp, trn, drl, EcR, ed, Dlish,
Ten-a, dally, sano, tara, pk, wnd, ci, mirr, Wnt5, AGO1, wde, RhoGAPp190, elB, shg, exd, hth, esn, chn, nkd, Tollo, sinu, Cad96Ca, uif, ogre, Sema2b,
kkv, noc, fng, bowl, TBPH, tkv, fj, ewg, CBP, Nrg, Inx2, sas, gukh, Gli, rols, heph, Ser

Gene list: neuron differentiation (GO:0030182)
